Phenotype: abnormal ciliary axoneme
Species: Xenopus tropicalis
Database: Xenbase phenotype annotations
Description: Abnormality of ciliary axoneme.
Identifier: XPO:0101497
Synonyms: abnormality of ciliary axoneme

Genes whose perturbation gives this phenotype (1):
- cfap45 (cilia and flagella associated protein 45): CRISPR PMID:37172641; morpholino injection PMID:37172641
